Set: GOBP_RESPONSE_TO_ATP
Species: Mus musculus
Database: MSigDB 2026.2.Mm, GO biological process
Description: response to ATP
Exact source: GO:0033198

Members (37):
- Hsp90b1 (heat shock protein 90, beta (Grp94), member 1)
- P2ry12 (purinergic receptor P2Y, G-protein coupled 12)
- Plcg2 (phospholipase C, gamma 2)
- P2rx3 (purinergic receptor P2X, ligand-gated ion channel, 3)
- Slc8a1 (solute carrier family 8 (sodium/calcium exchanger), member 1)
- Ampd1 (adenosine monophosphate deaminase 1)
- P2rx4 (purinergic receptor P2X, ligand-gated ion channel 4)
- Fbn1 (fibrillin 1)
- Top2b (topoisomerase (DNA) II beta)
- Pklr (pyruvate kinase liver and red blood cell)
- Ryr3 (ryanodine receptor 3)
- Il1b (interleukin 1 beta)
- Trpv1 (transient receptor potential cation channel, subfamily V, member 1)
- Trpc3 (transient receptor potential cation channel, subfamily C, member 3)
- Enpp1 (ectonucleotide pyrophosphatase/phosphodiesterase 1)
- Ccl2 (C-C motif chemokine ligand 2)
- P2rx2 (purinergic receptor P2X, ligand-gated ion channel, 2)
- Casp1 (caspase 1)
- Kcnj8 (potassium inwardly-rectifying channel, subfamily J, member 8)
- P2rx1 (purinergic receptor P2X, ligand-gated ion channel, 1)
- Hspd1 (heat shock protein 1 (chaperonin))
- P2rx6 (purinergic receptor P2X, ligand-gated ion channel, 6)
- Ssh1 (slingshot protein phosphatase 1)
- Panx1 (pannexin 1)
- Asph (aspartate-beta-hydroxylase)
- Ryr1 (ryanodine receptor 1, skeletal muscle)
- Dntt (deoxynucleotidyltransferase, terminal)
- Pdxp (pyridoxal (pyridoxine, vitamin B6) phosphatase)
- P2rx5 (purinergic receptor P2X, ligand-gated ion channel, 5)
- Sod1 (superoxide dismutase 1, soluble)
- Trpm4 (transient receptor potential cation channel, subfamily M, member 4)
- P2rx7 (purinergic receptor P2X, ligand-gated ion channel, 7)
- Abcc9 (ATP-binding cassette, sub-family C member 9)
- Sell (selectin, lymphocyte)
- Cib2 (calcium and integrin binding family member 2)
- Nt5e (5' nucleotidase, ecto)
- Kcnj11 (potassium inwardly rectifying channel, subfamily J, member 11)
